# Osteofibrous Dysplasia

Organism: Homo sapiens
Source: Harmonizome dataset DisGeNET Gene-Disease Associations
Set type: disease
Association: gene-disease associations curated from genetic association studies
Measurement: genetic association by data aggregation from genome-wide association and other genetic association studies

Genes (25):
- AMPH (amphiphysin)
- B3GAT1 (beta-1,3-glucuronyltransferase 1)
- BGLAP (bone gamma-carboxyglutamate protein)
- C2CD3 (C2 domain containing 3 centriole elongation regulator)
- CEP120 (centrosomal protein 120)
- CPAP (centrosome assembly and centriole elongation protein)
- CPLANE1 (ciliogenesis and planar polarity effector complex subunit 1)
- DLEU7 (deleted in lymphocytic leukemia 7)
- DRD3 (dopamine receptor D3)
- GHR (growth hormone receptor)
- GNAS (GNAS complex locus)
- HTR2C (5-hydroxytryptamine receptor 2C)
- INTU (inturned planar cell polarity protein)
- KIAA0753 (KIAA0753)
- MET (MET proto-oncogene, receptor tyrosine kinase)
- NF1 (neurofibromin 1)
- OFD1 (OFD1 centriole and centriolar satellite protein)
- S100A1 (S100 calcium binding protein A1)
- S100B (S100 calcium binding protein B)
- SCLT1 (sodium channel and clathrin linker 1)
- STAT3 (signal transducer and activator of transcription 3)
- TBC1D32 (TBC1 domain family member 32)
- TCTN3 (tectonic family member 3)
- TMEM107 (transmembrane protein 107)
- TMEM216 (transmembrane protein 216)

Link: https://www.disgenet.org/browser/0/1/0/C1709353
